Organism: Sus scrofa
Source: Gene Ontology annotations
Aspect: biological process
Evidence codes: IBA biological aspect of ancestor; IEA electronic annotation

Genes annotated directly (3):
- KDF1 (keratinocyte differentiation factor 1): involved in, IBA; IEA
- TP63 (tumor protein p63): involved in, IEA
- ZDHHC18 (zinc finger DHHC-type palmitoyltransferase 18): involved in, IEA

GO term: regulation of epidermal cell division
Any process that modulates the frequency, rate or extent of the physical partitioning and separation of an epidermal cell into daughter cells. An epidermal cell is any of the cells that make up the epidermis.
Identifier: GO:0010482
Parent terms: is a regulation of cell division
Regulates: regulates epidermal cell division
